Relations of Homo sapiens NAPSA in MSigDB transcription factor motif sets, through Pathway Commons

NAPSA has its expression controlled by CBFA2T2; CBFA2T3; HNF1A; RUNX1.